Organism: Mus musculus
Source: Enrichr library MGI Mammalian Phenotype Level 4 2024
Set type: genes associated with a phenotype
Resource: http://www.informatics.jax.org/

Genes (19):
- Mdga2 (MAM domain containing glycosylphosphatidylinositol anchor 2)
- Gdf5 (growth differentiation factor 5)
- Cilk1 (ciliogenesis associated kinase 1)
- Gas1 (growth arrest specific 1)
- Irf6 (interferon regulatory factor 6)
- Ihh (Indian hedgehog)
- Hoxd13 (homeobox D13)
- Rdh10 (retinol dehydrogenase 10 (all-trans))
- Itgb1 (integrin beta 1 (fibronectin receptor beta))
- Gli3 (GLI-Kruppel family member GLI3)
- Ror2 (receptor tyrosine kinase-like orphan receptor 2)
- Sfrp2 (secreted frizzled-related protein 2)
- Hoxa13 (homeobox A13)
- Nubp2 (nucleotide binding protein 2)
- Chd7 (chromodomain helicase DNA binding protein 7)
- Flvcr1 (feline leukemia virus subgroup C cellular receptor 1)
- Bmpr1b (bone morphogenetic protein receptor, type 1B)
- Sirt1 (sirtuin 1)
- Jag2 (jagged 2)

Gene set: Abnormal Digit Development MP:0006280
